microRNA set: regulation of lipid storage (GO:0010883)
Species: Homo sapiens
Database: miEAA, GO Annotations indirect mature

microRNAs (120):
hsa-let-7b-5p, hsa-let-7c-5p, hsa-miR-101-3p, hsa-miR-103a-3p, hsa-miR-107, hsa-miR-1225-3p, hsa-miR-1233-3p, hsa-miR-124-3p, hsa-miR-126-3p, hsa-miR-1273h-5p, hsa-miR-128-3p, hsa-miR-1302, hsa-miR-1303, hsa-miR-132-3p, hsa-miR-133b, hsa-miR-138-5p, hsa-miR-142-5p, hsa-miR-144-3p, hsa-miR-155-3p, hsa-miR-155-5p, hsa-miR-16-5p, hsa-miR-181a-5p, hsa-miR-181b-5p, hsa-miR-181c-5p, hsa-miR-182-3p,
hsa-miR-182-5p, hsa-miR-190a-3p, hsa-miR-192-5p, hsa-miR-197-3p, hsa-miR-199a-5p, hsa-miR-199b-5p, hsa-miR-200c-3p, hsa-miR-203a-3p, hsa-miR-204-5p, hsa-miR-2052, hsa-miR-215-5p, hsa-miR-216a-5p, hsa-miR-217-5p, hsa-miR-22-3p, hsa-miR-221-3p, hsa-miR-223-3p, hsa-miR-223-5p, hsa-miR-23b-3p, hsa-miR-24-3p, hsa-miR-25-3p, hsa-miR-27a-3p, hsa-miR-296-3p, hsa-miR-29c-3p, hsa-miR-30b-3p, hsa-miR-30c-1-3p,
hsa-miR-30c-2-3p, hsa-miR-3122, hsa-miR-3192-5p, hsa-miR-32-5p, hsa-miR-331-3p, hsa-miR-34a-3p, hsa-miR-34a-5p, hsa-miR-3529-3p, hsa-miR-363-3p, hsa-miR-367-3p, hsa-miR-3689a-3p, hsa-miR-3689b-3p, hsa-miR-3689c, hsa-miR-373-3p, hsa-miR-379-3p, hsa-miR-380-3p, hsa-miR-384, hsa-miR-3913-5p, hsa-miR-411-3p, hsa-miR-4252, hsa-miR-4266, hsa-miR-4298, hsa-miR-4328, hsa-miR-4425, hsa-miR-4474-5p,
hsa-miR-4495, hsa-miR-449a, hsa-miR-449b-5p, hsa-miR-450a-1-3p, hsa-miR-4639-5p, hsa-miR-4641, hsa-miR-4695-5p, hsa-miR-4698, hsa-miR-4701-5p, hsa-miR-4738-5p, hsa-miR-4768-3p, hsa-miR-4779, hsa-miR-5011-5p, hsa-miR-503-5p, hsa-miR-510-3p, hsa-miR-520c-3p, hsa-miR-543, hsa-miR-548ag, hsa-miR-548ai, hsa-miR-548at-5p, hsa-miR-548ba, hsa-miR-5694, hsa-miR-570-5p, hsa-miR-579-3p, hsa-miR-588,
hsa-miR-590-3p, hsa-miR-6134, hsa-miR-6513-5p, hsa-miR-656-3p, hsa-miR-664b-3p, hsa-miR-6731-5p, hsa-miR-6779-5p, hsa-miR-6780a-5p, hsa-miR-6788-5p, hsa-miR-6807-5p, hsa-miR-6823-5p, hsa-miR-6878-5p, hsa-miR-770-5p, hsa-miR-7977, hsa-miR-8060, hsa-miR-8085, hsa-miR-887-5p, hsa-miR-9-5p, hsa-miR-92a-1-5p, hsa-miR-92a-3p
